EAST syndrome
Rattus norvegicus, Rat Genome Database disease ontology annotations

A syndrome characterized by seizures, sensorineural deafness, ataxia, mental retardation, and electrolyte imbalance and has material basis in homozygous or compound heterozygous mutation in the KCNJ10 gene on chromosome 1q23.

Identifier: DOID:0060484
Synonyms: epilepsy, ataxia, sensorineural deafness and tubulopathy; seizures, sensorineural deafness, ataxia, intellectual disability, and electrolyte imbalance syndrome; seizures, sensorineural deafness, ataxia, mental retardation and electrolyte imbalance; SESAMES; SeSAME syndrome
Parent terms: is a autosomal recessive disease; is a sensorineural hearing loss; is a intellectual disability; is a visual epilepsy; is a syndrome
Evidence codes: ISO sequence orthology; ISS sequence or structural similarity

Genes annotated directly (1):
- Kcnj10 (potassium inwardly-rectifying channel, subfamily J, member 10): ISO from CTD; ISO from OMIM; ISO from ClinVar PMID:19289823; 2 more
